Gene list: RET
Species: Homo sapiens
Database: Harmonizome dataset KEA Substrates of Kinases
Description: ret proto-oncogene. This gene, a member of the cadherin superfamily, encodes one of the receptor tyrosine kinases, which are cell-surface molecules that transduce signals for cell growth and differentiation. This gene plays a crucial role in neural crest development, and it can undergo oncogenic activation in vivo and in vitro by cytogenetic rearrangement. Mutations in this gene are associated with the disorders multiple endocrine neoplasia, type IIA, multiple endocrine neoplasia, type IIB, Hirschsprung disease, and medullary thyroid carcinoma. Two transcript variants encoding different isoforms have been found for this gene. Additional transcript variants have been described but their biological validity has not been confirmed. [provided by RefSeq, Jul 2008] (NCBI Entrez Gene Database, 5979)
Link: http://www.ncbi.nlm.nih.gov/gene/5979
Set type: kinase
Association: substrate-kinase associations from low-throughput or high-throughput phosphoproteomics data
Measurement: association by data aggregation

Genes (15):
PIK3R1 RET PDPK1 PLCG1 STAT3 PDK1 MAPK8 MAPK3 MAPK1 MAPK9 DOK1 PTK2 MAPK14 AFAP1L2 AKT1
